Organism: Homo sapiens
Source: Harmonizome dataset HMDB Metabolites of Enzymes
Set type: metabolite
Association: protein-metabolite associations by manual literature curation
Measurement: association by literature curation

Genes (34):
CEL, MOGAT1, DGAT1, APOA1, CES1, LIPC, P4HB, LPL, LIPF, MGLL, MTTP, DGAT2, SLC27A1, PNLIP, PNLIPRP1, CPT1A, PNPLA4, LIPE, LIPG, LIPA, APOB, CPT2, APOA5, CETP, PNLIPRP2,
APOC3, APOA4, PLB1, PNPLA3, APOE, CPT1B, CD36, MOGAT2, MOGAT3

Set: TG(20:3n6/22:4(7Z,10Z,13Z,16Z)/20:4(5Z,8Z,11Z,14Z))
Link: http://www.hmdb.ca/metabolites/HMDB53906
